Organism: Homo sapiens
Source: miEAA, NPInter mature

microRNAs (36):
hsa-miR-1287-5p, hsa-miR-1291, hsa-miR-1293, hsa-miR-1324, hsa-miR-135a-5p, hsa-miR-135b-3p, hsa-miR-137-3p, hsa-miR-1538, hsa-miR-181b-3p, hsa-miR-18a-3p, hsa-miR-18b-3p, hsa-miR-1915-3p, hsa-miR-202-3p, hsa-miR-30a-3p, hsa-miR-30b-3p, hsa-miR-30c-1-3p, hsa-miR-30d-3p, hsa-miR-30e-3p, hsa-miR-3177-3p, hsa-miR-3189-3p, hsa-miR-3198, hsa-miR-324-3p, hsa-miR-363-3p, hsa-miR-425-3p, hsa-miR-4309,
hsa-miR-432-3p, hsa-miR-4735-3p, hsa-miR-483-3p, hsa-miR-502-3p, hsa-miR-518c-3p, hsa-miR-550a-5p, hsa-miR-624-3p, hsa-miR-762, hsa-miR-765, hsa-miR-874-3p, hsa-miR-892a

microRNA set: MYO1C
